# muscle cell of abdominal 4 ventral longitudinal muscle 2

Organism: Drosophila melanogaster
Source: FlyBase phenotype annotations (phenotypic class, or the anatomical structure affected)

Any muscle cell (FBbt:00005074) that is part of some abdominal 4 ventral longitudinal muscle 2 (FBbt:00058614).

Genes whose perturbation gives this phenotype (1):
- numb (numb): numb<1> PMID:8426233

Identifier: FBbt:00000803
Synonyms: A4 VL2 cell
Parent terms: is a muscle cell of A1-7 ventral longitudinal muscle 2; is a abdominal 4 ventral longitudinal muscle cell; part of abdominal 4 ventral longitudinal muscle 2
